GO term: sympathetic ganglion development
Species: Mus musculus
Database: Gene Ontology annotations
Description: The process whose specific outcome is the progression of a sympathetic ganglion over time, from its formation to the mature structure.
Identifier: GO:0061549
Parent terms: is a ganglion development; part of sympathetic nervous system development
Aspect: biological process
Evidence codes: IEA electronic annotation; IMP mutant phenotype

Genes annotated directly (9):
- Nrp1 (neuropilin 1): involved in, IMP PMID:19325129; IMP PMID:22790009; IEA
- Ctnnb1 (catenin beta 1): involved in, IMP PMID:21325504
- Phox2b (paired-like homeobox 2b): involved in, IMP PMID:18094025
- Insm1 (insulinoma-associated 1): involved in, IMP PMID:18094025
- Ascl1 (achaete-scute family bHLH transcription factor 1): involved in, IMP PMID:18094025
- Fzd3 (frizzled class receptor 3): involved in, IMP PMID:21325504
- Sema3f (sema domain, immunoglobulin domain (Ig), short basic domain, secreted, (semaphorin) 3F): involved in, IMP PMID:22790009
- Sema3a (sema domain, immunoglobulin domain (Ig), short basic domain, secreted, (semaphorin) 3A): involved in, IMP PMID:22790009
- Nrp2 (neuropilin 2): involved in, IMP PMID:22790009; IEA
